laminin trimer
Drosophila melanogaster, Gene Ontology annotations

A large, extracellular glycoprotein complex composed of three different polypeptide chains, alpha, beta and gamma. Provides an integral part of the structural scaffolding of basement membranes.

Identifier: GO:0043256
Parent terms: is a extracellular protein-containing complex; part of laminin network
Aspect: cellular component
Evidence codes: IBA biological aspect of ancestor

Genes annotated directly (1):
- LanB1 (LanB1): part of, IBA
